Organism: Drosophila melanogaster
Source: Gene Ontology annotations
Aspect: molecular function
Evidence codes: IBA biological aspect of ancestor

Genes annotated directly (3):
- CG14877 (uncharacterized protein): enables, IBA
- Dh44-R1: enables, IBA
- Dh44-R2: enables, IBA

Further genes annotated to more specific terms (4):
AkhR, InR, ImpL2, CG15537

GO term: peptide hormone binding
Binding to a peptide with hormonal activity in animals.
Identifier: GO:0017046
Synonyms: polypeptide hormone binding
Parent terms: is a hormone binding
Child terms with annotated genes: insulin binding (2); corticotropin-releasing hormone binding (1); adipokinetic hormone binding (1)
